# activation of meiosis

Organism: Gallus gallus
Source: Gene Ontology annotations
Aspect: biological process
Evidence codes: IBA biological aspect of ancestor; IEA electronic annotation

Any process that starts the inactive process of meiosis.

Genes annotated directly (1):
- STRA8 (stimulated by retinoic acid 8): involved in, IBA; IEA

Further genes annotated to more specific terms (2):
NPR2, PLCB1

Identifier: GO:0090427
Parent terms: is a positive regulation of meiotic nuclear division
Child terms with annotated genes: activation of meiosis involved in egg activation (2)
